GeneRIF Biological Term Annotations
Organism: Homo sapiens
Source: Harmonizome
Statements describing functions of genes distilled from biomedical publications

## ndrg3
NDRG family member 3.  (NCBI Entrez Gene Database, 57446)
Genes: MIR122, NDRG2, NDRG3, NDRG4

## d444
Genes: CBS, MTHFR

## tbc1d5
TBC1 domain family, member 5.  (NCBI Entrez Gene Database, 9779)
Genes: ATG9A, TBC1D5, VPS26A, VPS29, VPS35

## tmem216
transmembrane protein 216. This locus encodes a transmembrane domain-containing protein. Mutations at this locus have been associated with Meckel-Gruber Syndrome Type 2, and Joubert Syndrome 2, also known as Cerebello-oculorenal Syndrome 2. [provided by RefSeq, Aug 2010] (NCBI Entrez Gene Database, 51259)
Genes: TMEM138, TMEM216

## vwa1
von Willebrand factor A domain containing 1. VWA1 belongs to the von Willebrand factor (VWF; MIM 613160) A (VWFA) domain superfamily of extracellular matrix proteins and appears to play a role in cartilage structure and function (Fitzgerald et al., 2002 [PubMed 12062410]).[supplied by OMIM, Nov 2010] (NCBI Entrez Gene Database, 64856)
Genes: MATN3, VWA1

## larp6
La ribonucleoprotein domain family, member 6.  (NCBI Entrez Gene Database, 55323)
Genes: DHX9, IGF1, LARP6

## meiosisspecific
Genes: DMC1, SFPQ

## zosuquidar
Genes: ABCB1, ABCG2

## anacetrapib
Genes: SLCO1B1, SLCO1B3

## myoclonusrenal
Genes: GBA2, SCARB2

## xpaercc1
Genes: ERCC1, XPA

## d54
Genes: KCNE3, KCNQ1

## dlgap3
discs, large (Drosophila) homolog-associated protein 3.  (NCBI Entrez Gene Database, 58512)
Genes: DLGAP3, SLC1A1

## drg1
developmentally regulated GTP binding protein 1.  (NCBI Entrez Gene Database, 4733)
Genes: ATF3, DRG1, NDRG1, BEX3, ZC3H15

## dah
Genes: CYP2C9, VKORC1

## colo320
Genes: CDKN1A, CFLAR, NUCLEOLIN, XIAP

## rab27amyripmyosin
Genes: MYO5A, MYRIP, RAB27A

## pmrlcser19
Genes: MYL2, PRKAA1

## diaphanousrelated
Genes: FHOD1, NCKIPSD, ROCK1, SRC

## cuedc2
CUE domain containing 2.  (NCBI Entrez Gene Database, 79004)
Genes: CDK1, CUEDC2, JAK1, SOCS3, STAT3

## chdh
choline dehydrogenase. The protein encoded by this gene is a choline dehydrogenase that localizes to the mitochondrion. Variations in this gene can affect susceptibility to choline deficiency. A few transcript variants have been found for this gene, but the full-length nature of only one has been characterized to date. [provided by RefSeq, Dec 2010] (NCBI Entrez Gene Database, 55349)
Genes: CHDH, HOXB13, IL17RB, MTHFR, PEMT, PLD2

## xq24
Genes: KMT2A, NKRF

## tfiidtfiia
Genes: POLR2A, TBP

## pink1parkin
Genes: AFDN, PRKN, PARK7, PINK1, PMPCB, VCP

## dnaja4
DnaJ (Hsp40) homolog, subfamily A, member 4.  (NCBI Entrez Gene Database, 55466)
Genes: APOE, KCNH2, MIR1908

## cyp33
Genes: KMT2A, PPIE

## ifna5
interferon, alpha 5.  (NCBI Entrez Gene Database, 3442)
Genes: IFNA1, IFNA2, IFNA5

## nr2f2
nuclear receptor subfamily 2, group F, member 2. This gene encodes a member of the steroid thyroid hormone superfamily of nuclear receptors. The encoded protein is a ligand inducible transcription factor that is involved in the regulation of many different genes. Alternate splicing results in multiple transcript variants. [provided by RefSeq, Mar 2010] (NCBI Entrez Gene Database, 7026)
Genes: CTNNB1, MIR302A, NR2F2, POU5F1

## ptcd1
pentatricopeptide repeat domain 1.  (NCBI Entrez Gene Database, 26024)
Genes: ELAC2, PTCD1

## satietyblood
Genes: GCG, GHRL, INS, LEP

